Organism: Danio rerio
Source: Alliance of Genome Resources disease annotations
Evidence codes: IEA electronic annotation

Associated genes (2):
- cacna1fb (calcium voltage-gated channel subunit alpha1 Fb): implicated via orthology, IEA based on CACNA1F (Hsa)
- cacna1fa (calcium voltage-gated channel subunit alpha1 Fa): implicated via orthology, IEA based on CACNA1F (Hsa)

Disease: Aland Island eye disease
An eye disease characterized by fundus hypopigmentation, decreased visual acuity, nystagmus, astigmatism, myopia and defective darkness adaptation and has material basis in mutation in the CACNA1F gene.
Identifier: DOID:0050630
Synonyms: AIED; Forsius-Eriksson syndrome; Forsius-Eriksson type ocular albinism; ocular albinism, type II
Parent terms: is a X-linked recessive disease; is a retinal disease; is a Albinism
